Medullary carcinoma of breast
Homo sapiens, DisGeNET, all sources

UMLS: C0860580
Class: Neoplastic Process

Score below 0.1, mostly text-mined (15):
- BRCA1 (BRCA1 DNA repair associated)
- TP53 (tumor protein p53)
- ACTB (actin beta)
- ERBB2 (erb-b2 receptor tyrosine kinase 2)
- ESR1 (estrogen receptor 1)
- IDO1 (indoleamine 2,3-dioxygenase 1)
- KRT5 (keratin 5)
- PHB1 (prohibitin 1)
- VAV1 (vav guanine nucleotide exchange factor 1)
- MGLL (monoglyceride lipase)
- OTUD4 (OTU deubiquitinase 4)
- BCL2L14 (BCL2 like 14)
- PALB2 (partner and localizer of BRCA2)
- ANTXR1 (ANTXR cell adhesion molecule 1)
- SCGB3A1 (secretoglobin family 3A member 1)
